# MIXL1 (Mix paired-like homeobox) (part 1 of 2)

Organism: Homo sapiens
Source: TFLink, small- and large-scale evidence

Targets (5928):
A1BG, A1CF, AAAS, AADAT, AAR2, AARS1, AARS2, AARSD1, AASDH, AASS, AATF, ABCA3, ABCA4, ABCA5, ABCB10, ABCB6, ABCB7, ABCC10, ABCC11, ABCC12, ABCC2, ABCC3, ABCC4, ABCC6, ABCD3,
ABCD4, ABCF1, ABHD11, ABHD12, ABHD13, ABHD16A, ABHD17A, ABHD18, ABHD5, ABITRAM, ABLIM3, ABR, ABRAXAS2, ABT1, ABTB3, ACAA1, ACACA, ACACB, ACAD10, ACAD11, ACADM, ACADSB, ACAP1, ACAP2, ACAT1,
ACBD3, ACBD4, ACE2, ACHE, ACKR2, ACLY, ACO1, ACO2, ACOT1, ACOT11, ACOT13, ACOT6, ACOT7, ACOX2, ACOX3, ACP2, ACP3, ACSF2, ACSF3, ACSL3, ACSL4, ACSL6, ACSM1, ACSM2B, ACSS2,
ACTB, ACTG1, ACTL6B, ACTMAP, ACTN2, ACTN4, ACTR2, ACTR3, ACTR6, ACTR8, ACVR1, ACYP2, ADAM11, ADAM15, ADAM22, ADAM28, ADAM29, ADAMTS2, ADAMTS6, ADAP2, ADAR, ADARB1, ADAT1, ADAT2, ADCK1,
ADCK5, ADCY4, ADCY6, ADCY7, ADCY9, ADD3, ADGRA3, ADGRB3, ADGRG6, ADGRG7, ADGRL1, ADH4, ADH5, ADH6, ADHFE1, ADIPOR2, ADK, ADNP, ADNP2, ADPGK, ADPRHL1, ADPRS, ADRA1D, ADRM1, ADSS1,
AEBP2, AFAP1, AFF1, AFG3L2, AFM, AFMID, AFP, AGFG1, AGGF1, AGK, AGMAT, AGO1, AGO2, AGPAT3, AGPAT5, AGPS, AGRP, AGT, AGTPBP1, AGXT, AHCTF1, AHDC1, AHI1, AHRR, AHSA2P,
AIDA, AIF1, AIFM1, AIFM2, AIG1, AIMP2, AIRIM, AJUBA, AK6, AKAIN1, AKAP10, AKAP11, AKAP13, AKAP19, AKAP3, AKAP8, AKIRIN1, AKIRIN2, AKR1A1, AKR1B10, AKR1C1, AKR1C3, AKR1C4, AKT1, AKT1S1,
ALAD, ALAS1, ALB, ALCAM, ALDH18A1, ALDH1A1, ALDH1B1, ALDH1L1, ALDH3A2, ALDH3B1, ALDH7A1, ALDH9A1, ALDOA, ALDOC, ALG1, ALG10, ALG10B, ALG11, ALG12, ALG13, ALG1L1P, ALG3, ALG5, ALG9, ALKBH1,
ALKBH2, ALKBH3, ALKBH5, ALKBH7, ALMS1, ALOXE3, ALPK1, ALYREF, AMACR, AMBP, AMBRA1, AMD1, AMDHD1, AMDHD2, AMER1, AMN1, AMOTL2, AMPD2, AMT, ANAPC11, ANAPC13, ANAPC15, ANAPC16, ANAPC2, ANAPC4,
ANAPC5, ANAPC7, ANG, ANGEL1, ANGEL2, ANGPTL1, ANGPTL8, ANKDD1B, ANKEF1, ANKFN1, ANKIB1, ANKRA2, ANKRD1, ANKRD10, ANKRD11, ANKRD17, ANKRD20A4P, ANKRD24, ANKRD31, ANKRD36B, ANKRD40, ANKRD44, ANKRD54, ANKRD55, ANKRD6,
ANKRD65, ANKS4B, ANKUB1, ANO10, ANO3, ANO6, ANP32B, ANXA10, ANXA11, ANXA2, ANXA5, AOPEP, AP1AR, AP1B1, AP1G2, AP1M1, AP1S2, AP2A2, AP2B1, AP3B1, AP3B2, AP3S1, AP3S2, AP4M1, AP5Z1,
APBA1, APBB2, APC2, APEH, APEX1, API5, APLF, APLP2, APMAP, APOA1, APOA2, APOB, APOBEC1, APOC1, APOC2, APOC3, APOC4, APOE, APOF, APOH, APOL2, APOL6, APOLD1, APPBP2, APPL2,
APTX, AQP7, AQR, ARB2A, AREL1, ARF3, ARF4, ARF5, ARFGAP1, ARFGAP2, ARFGEF2, ARFGEF3, ARFIP2, ARFRP1, ARG1, ARHGAP11B, ARHGAP18, ARHGAP21, ARHGAP22, ARHGAP4, ARHGAP40, ARHGAP45, ARHGEF1, ARHGEF10L, ARHGEF11,
ARHGEF12, ARHGEF16, ARHGEF17, ARHGEF2, ARHGEF25, ARHGEF39, ARID1A, ARID1B, ARID2, ARID3B, ARID4B, ARID5B, ARL14EP, ARL16, ARL17A, ARL4D, ARL6IP4, ARL6IP5, ARL8B, ARMC12, ARMC2, ARMC5, ARMC7, ARMCX5, ARMH1,
ARMH3, ARNT, ARPC3, ARPC5L, ARRDC2, ARRDC3, ARSB, ARSF, ARSG, ARSK, ART4, ARTN, ARV1, ARX, ASB1, ASB10, ASB13, ASB3, ASB4, ASB6, ASCC1, ASF1A, ASGR1, ASGR2, ASMTL,
ASPH, ASPHD1, ASPSCR1, ASXL1, ASXL2, ATAD2, ATAD2B, ATAD5, ATF1, ATF3, ATF4, ATF5, ATF6, ATF7-NPFF, ATF7IP, ATF7IP2, ATG10, ATG12, ATG14, ATG16L1, ATG2A, ATG3, ATG4B, ATG5, ATG7,
ATIC, ATL2, ATN1, ATOH8, ATOSA, ATOSB, ATP13A1, ATP13A3, ATP13A4, ATP1A1, ATP23, ATP2A2, ATP2C1, ATP5F1A, ATP5F1B, ATP5F1E, ATP5MC2, ATP5MC3, ATP5MF, ATP5MF-PTCD1, ATP5MJ, ATP5MK, ATP5PB, ATP5PF, ATP6V0A1,
ATP6V0B, ATP6V1B2, ATP6V1C1, ATP6V1G1, ATP6V1G2, ATP6V1G2-DDX39B, ATP6V1H, ATP7B, ATP9B, ATR, ATRAID, ATRN, ATRX, ATXN1, ATXN2, ATXN2L, ATXN7L1, ATXN7L3, AUNIP, AUP1, AURKA, AURKAIP1, AURKB, AUTS2, AVIL,
AVL9, AVPI1, AXIN2, AZGP1, AZIN1, B3GAT3, B3GNT5, B4GALNT1, B4GALNT4, B4GALT1, B4GALT4, B4GALT5, B4GALT7, B9D2, BACE1, BACH1, BAG6, BAHCC1, BAIAP2, BAIAP2L2, BAK1, BAMBI, BANP, BAP18, BARD1,
BARHL1, BASP1, BATF2, BAZ1B, BAZ2A, BBC3, BBLN, BBOF1, BBOX1, BBS1, BBS4, BBS7, BBX, BCAP29, BCAP31, BCAR1, BCAR3, BCAS1, BCAS2, BCAS3, BCAS4, BCAT1, BCAT2, BCDIN3D, BCKDHA,
BCKDK, BCL2L11, BCL2L13, BCL6, BCL7B, BCL7C, BCLAF1, BCORL1, BDH2, BDNF, BDP1, BECN1, BEND3, BEND6, BEST3, BET1, BEX1, BFAR, BFSP1, BHLHA15, BHLHE40, BICDL1, BICRA, BIRC5, BIVM,
BKGD, BLM, BLOC1S2, BLOC1S3, BLOC1S5, BLOC1S5-TXNDC5, BLVRA, BMERB1, BMF, BMP2K, BMPER, BMPR1A, BMS1, BNIP1, BNIP2, BNIP3L, BOD1, BOD1L1, BOLA1, BORA, BPGM, BPHL, BPIFB1, BPIFB2, BPNT1,
BPTF, BRAP, BRCA1, BRD10, BRD2, BRD3, BRD8, BRD9, BRF1, BRF2, BRI3, BRI3BP, BRIP1, BRIX1, BRK1, BRME1, BRMS1, BRMS1L, BROX, BRPF3, BRWD3, BST2, BTBD1, BTBD10, BTBD16,
BTBD18, BTF3L4, BTG1, BTG3, BTN2A1, BTRC, BUB1B, BUB3, BUD13, BUD23, BUD31, BZW1, BZW2, C10orf143, C10orf90, C11orf65, C11orf68, C12orf43, C12orf57, C12orf76, C14orf93, C15orf40, C16orf95, C17orf75, C18orf21,
C18orf54, C19orf12, C19orf44, C19orf53, C19orf73, C1D, C1orf52, C1orf53, C1QTNF1, C1QTNF6, C1RL, C1S, C2, C22orf46P, C2CD2, C2CD5, C2orf15, C2orf42, C2orf76, C3, C3orf38, C4BPA, C4BPB, C4orf36, C5,
C5AR1, C5orf15, C5orf63, C6, C6orf118, C6orf120, C6orf47, C6orf89, C7orf25, C8A, C8B, C8orf33, C8orf82, C9, C9orf43, CA13, CA2, CA5A, CA8, CAAP1, CABIN1, CABLES1, CABLES2, CABP1, CACFD1,
CACHD1, CACNA1D, CACNG2, CADM1, CADM2, CADPS, CALB1, CALCOCO1, CALD1, CALM1, CALM2, CALM3, CALML4, CALR, CALR3, CAMK1, CAMK2B, CAMKMT, CAMLG, CAMSAP1, CAP1, CAPG, CAPN1, CAPNS1, CAPRIN1,
CAPZA1, CAPZA2, CAPZB, CARD10, CARD19, CARD8, CARINH, CARMIL1, CARMIL2, CARNMT1, CARS2, CASC3, CASK, CASKIN2, CASP10, CASP2, CASP3, CASP4, CASP8, CASP9, CASTOR3P, CASZ1, CATSPERB, CATSPERD, CATSPERG,
CBFA2T2, CBLL1, CBLN3, CBR1, CBS, CBX2, CBX3, CBX4, CBX5, CBX7, CBY1, CC2D1A, CCAR1, CCAR2, CCDC102B, CCDC107, CCDC110, CCDC112, CCDC117, CCDC122, CCDC125, CCDC127, CCDC138, CCDC142, CCDC144NL,
CCDC146, CCDC150, CCDC159, CCDC163, CCDC170, CCDC171, CCDC174, CCDC18, CCDC191, CCDC192, CCDC198, CCDC25, CCDC38, CCDC42, CCDC47, CCDC51, CCDC57, CCDC59, CCDC6, CCDC69, CCDC7, CCDC77, CCDC83, CCDC85A, CCDC86,
CCDC87, CCDC88A, CCDC88B, CCDC88C, CCDC9, CCDC92, CCDC97, CCHCR1, CCL15, CCL15-CCL14, CCL27, CCM2, CCN2, CCNB2, CCNB3, CCNC, CCND1, CCNDBP1, CCNE2, CCNG1, CCNG2, CCNH, CCNJL, CCNL1, CCNL2,
CCNYL1, CCP110, CCR9, CCS, CCSAP, CCT2, CCT3, CCT4, CCT6B, CCT7, CCT8, CCZ1, CCZ1B, CD14, CD247, CD2BP2, CD300LG, CD302, CD55, CD59, CD63, CD68, CD70, CD8A, CD99,
CDAN1, CDC14A, CDC16, CDC20, CDC25B, CDC26, CDC27, CDC37L1, CDC40, CDC42EP4, CDC42EP5, CDC42SE1, CDC42SE2, CDC5L, CDC6, CDC73, CDCA2, CDCA5, CDCA7, CDCA8, CDCP2, CDH12, CDH23, CDH24, CDH9,
CDHR2, CDIP1, CDIPT, CDK1, CDK11A, CDK11B, CDK12, CDK13, CDK14, CDK16, CDK17, CDK19, CDK2, CDK4, CDK5RAP1, CDK5RAP2, CDK6, CDKAL1, CDKL3, CDKL4, CDKN1A, CDKN1B, CDKN2C, CDKN3, CDON,
CDS2, CDV3, CEBPB, CEBPZOS, CELF1, CELSR1, CEMIP2, CEMP1, CENPB, CENPL, CENPO, CENPP, CENPQ, CENPS, CENPS-CORT, CENPT, CENPU, CEP104, CEP112, CEP120, CEP15, CEP162, CEP170, CEP192, CEP250,
CEP290, CEP295, CEP350, CEP55, CEP63, CEP70, CEP76, CEP95, CEP97, CEPT1, CERS4, CERS6, CES1, CES2, CES3, CETN3, CFAP126, CFAP20, CFAP206, CFAP276, CFAP36, CFAP410, CFAP418, CFAP52, CFAP54,
CFAP65, CFAP68, CFAP69, CFAP70, CFAP74, CFB, CFDP1, CFHR4, CFI, CFL1, CGGBP1, CGN, CGRRF1, CHAMP1, CHCHD1, CHCHD10, CHCHD3, CHCHD5, CHCT1, CHD1L, CHD2, CHD3, CHD6, CHD8, CHD9,
CHDH, CHEK1, CHEK2, CHI3L2, CHIT1, CHLSN, CHMP3, CHMP4A, CHMP4B, CHMP6, CHN2, CHP1, CHRAC1, CHRNA4, CHRNA7, CHST15, CHST9, CHSY1, CHTOP, CHUK, CHURC1, CHURC1-FNTB, CIAO2A, CIAO2B, CIAO3,
CIB4, CIDEC, CILK1, CIMAP3, CIMIP5, CIP2A, CIPC, CIRBP, CISD1, CISD2, CISD3, CIT, CITED2, CITED4, CIZ1, CKAP2L, CKAP5, CKLF, CKLF-CMTM1, CKS1B, CLASP1, CLASP2, CLCF1, CLCN3, CLCN5,
CLCN7, CLDN1, CLDN14, CLDN16, CLDN7, CLDND2, CLEC12B, CLEC16A, CLGN, CLIC1, CLIP2, CLK1, CLK3, CLK4, CLN3, CLN5, CLNS1A, CLOCK, CLP1, CLPB, CLPTM1L, CLU, CLUH, CLUL1, CLYBL,
CMC2, CMPK1, CMSS1, CMTM3, CMTM8, CMTR1, CMTR2, CNBD2, CNBP, CNEP1R1, CNIH1, CNIH3, CNIH4, CNKSR3, CNNM2, CNOT10, CNOT3, CNOT8, CNPPD1, CNPY2, CNPY4, CNTD1, CNTNAP5, CNTRL, CNTROB,
COA1, COA3, COA5, COA7, COASY, COG1, COG2, COG3, COIL, COL16A1, COL4A3, COLEC11, COMMD1, COMMD2, COMMD3, COMMD4, COMMD5, COMMD6, COMMD9, COMT, COMTD1, COPA, COPE, COPS2, COPS3,
COPS4, COPS6, COPS7A, COPS7B, COPS8, COPS9, COPZ1, COQ10A, COQ4, COQ5, COQ7, CORO1A, CORO1B, CORO2A, COTL1, COX10, COX11, COX15, COX16, COX4I1, COX7A2, COX7B, COX7C, COX8A, COXFA4L3,
CP, CPA3, CPB2, CPD, CPE, CPEB2, CPED1, CPLX2, CPNE1, CPNE8, CPQ, CPSF1, CPSF4, CPSF7, CPT1B, CPT2, CPVL, CPXM2, CRACD, CRADD, CRBN, CREBL2, CREBRF, CRELD2, CREM,
CRHR1, CRIM1, CRIP1, CRIPAK, CRIPT, CRIPTO, CRK, CRLS1, CRPPA, CRY1, CRYBG1, CRYGC, CRYGS, CRYL1, CRYM, CRYZ, CS, CSAD, CSDE1, CSGALNACT2, CSMD3, CSNK2B, CST5, CST9, CSTF1,
CSTF3, CSTPP1, CTBP1, CTCF, CTDSP1, CTHRC1, CTNNA1, CTNNB1, CTNNBIP1, CTNNBL1, CTNND1, CTNS, CTR9, CTRB2, CTSA, CTSB, CTSD, CTSH, CTTN, CTU2, CTXN2, CUEDC1, CUEDC2, CUL2, CUL4A,
CUL7, CUL9, CWC15, CWC25, CWF19L1, CWF19L2, CXCL17, CXXC1, CXXC5, CYB561A3, CYB561D1, CYB5A, CYB5B, CYB5D2, CYB5R4, CYBC1, CYCS, CYGB, CYP17A1, CYP20A1, CYP2D6, CYP3A43, CYP4A11, CYP4F11, CYP4F12,
CYP4V2, CYP4X1, CYP51A1, CYP7A1, CYP8B1, CYREN, CYTH1, CYTH2, DAAM1, DAB1, DAB2, DAGLA, DAGLB, DALRD3, DAPK2, DARS2, DBF4, DBF4B, DBI, DBNL, DCAF1, DCAF11, DCAF16, DCAF6, DCAKD,
DCBLD2, DCLRE1A, DCLRE1C, DCP1A, DCP1B, DCPH1, DCTD, DCTN4, DCTN5, DCTN6, DCTPP1, DCUN1D2, DCUN1D4, DCUN1D5, DDAH2, DDB1, DDHD1, DDI2, DDIAS, DDIT3, DDIT4, DDOST, DDX1, DDX17, DDX18,
DDX19B, DDX23, DDX27, DDX39A, DDX3X, DDX42, DDX46, DDX47, DDX49, DDX5, DDX50, DDX51, DDX52, DDX54, DDX56, DECR2, DEDD, DEDD2, DEF6, DEFB121, DEK, DELE1, DEMA1, DENND10, DENND1A,
DENND1B, DENND1C, DENND2B, DENND3, DENND4A, DENND4B, DENND6B, DENR, DEPDC5, DEPP1, DERL2, DES, DESI2, DET1, DEXI, DFFB, DGAT1, DGAT2, DGCR6L, DGCR8, DGKA, DGKD, DGKG, DHCR24, DHCR7,
DHDDS, DHFR2, DHPS, DHRS1, DHRS12, DHRS13, DHRS2, DHRS4L2, DHRS7B, DHTKD1, DHX15, DHX16, DHX33, DHX34, DHX8, DHX9, DIABLO, DIAPH1, DIDO1, DIMT1, DIP2A, DIP2C-AS1, DISP3, DIXDC1, DLC1,
DLEU1, DLG2, DLG3, DLG5, DLGAP4, DLL1, DLST, DLX6, DMAP1, DMD, DMGDH, DMKN, DMTN, DMWD, DNAAF19, DNAAF3, DNAH11, DNAH14, DNAH2, DNAH7, DNAJB1, DNAJB12, DNAJB13, DNAJB14, DNAJB6,
DNAJC1, DNAJC11, DNAJC12, DNAJC13, DNAJC16, DNAJC17, DNAJC19, DNAJC2, DNAJC24, DNAJC25, DNAJC25-GNG10, DNAJC30, DNAJC4, DNAJC7, DNAJC8, DNAL1, DNLZ, DNM1, DNM2, DNMT3A, DNMT3B, DNPEP, DNTTIP1, DNTTIP2, DOC2A,
DOCK4, DOCK5, DOCK6, DOHH, DOK6, DOP1A, DOP1B, DORIP1, DOT1L, DPAGT1, DPCD, DPF1, DPF2, DPH7, DPM2, DPP3, DPP8, DPP9, DPY19L1, DPY19L4, DPY30, DPYSL5, DR1, DRAM1, DRAM2,
DRAP1, DRC2, DRC4, DRC7, DRD3, DRG2, DSC2, DSP, DST, DTD1, DTNBP1, DTWD1, DTWD2, DTYMK, DUS1L, DUS2, DUSP11, DUSP16, DUSP3, DUSP5, DUSP6, DUSP9, DYM, DYNC1LI1, DYNC1LI2,
DYNC2I1, DYNLL1, DYNLRB2, DYNLT2, DYNLT2B, DZANK1, DZIP3, E2F2, E2F3, E2F4, E2F6, EAPP, EARS2, EBAG9, EBPL, ECE1, ECE2, ECHDC2, ECI1, ECT2, EDC3, EDC4, EDEM1, EEA1, EEF1A1,
EEF1AKMT2, EEF1AKMT3, EEF1AKMT4, EEF1AKMT4-ECE2, EEF1B2, EEF2K, EEFSEC, EEPD1, EFCAB14, EFEMP2, EFHC1, EFL1, EFNA1, EFTUD2, EGLN3, EHBP1, EHD1, EHD2, EHD4, EHHADH, EHMT1, EHMT2, EIF1, EIF1AY, EIF1B,
EIF2A, EIF2AK4, EIF2B1, EIF2B3, EIF2B4, EIF2B5, EIF2D, EIF3D, EIF3E, EIF3F, EIF3G, EIF3H, EIF3J, EIF3M, EIF4A1, EIF4A2, EIF4E, EIF4E2, EIF4EBP2, EIF4ENIF1, EIF4H, EIF5A2, EIPR1, ELAC1, ELANE,
ELAPOR1, ELF2, ELF3, ELFN1, ELK3, ELL, ELL2, ELL3, ELMO2, ELMOD3, ELOB, ELOVL1, ELOVL2, ELOVL3, ELOVL6, ELP1, ELP2, ELP3, EMC1, EMC3, EMC4, EMC6, EMC7, EMC8, EMC9,
EME1, EME2, EMG1, EMID1, EML1, EML2, EML3, EMX1, ENC1, ENDOG, ENDOV, ENHO, ENKUR, ENO2, ENO3, ENOPH1, ENPP3, ENSA, ENTPD5, ENTPD6, ENTPD8, ENTR1, ENTREP3, ENY2, EOGT,
EOLA2, EP300, EP400, EP400P1, EPAS1, EPB41L3, EPB41L4B, EPC1, EPCAM, EPHA1, EPHA2, EPHB3, EPHB4, EPHB6, EPHX1, EPHX2, EPM2A, EPM2AIP1, EPN1, EPOR, EPRS1, EPS15, EPS15L1, EPS8, EPS8L2,
EPS8L3, ERAP1, ERBB2, ERCC1, ERCC2, ERCC4, ERCC5, ERCC6L2, ERF, ERFE, ERH, ERLEC1, ERLIN2, ERMARD, ERMP1, ERN1, ERP44, ERRFI1, ESAM, ESCO1, ESCO2, ESD, ESF1, ESPL1, ESPN,
ESRP1, ESRP2, ESRRA, ESS2, ESYT1, ESYT3, ETFA, ETFBKMT, ETV2, ETV4, EVA1A, EVA1B, EVI5, EVI5L, EVL, EXD1, EXD2, EXD3, EXO1, EXO5, EXOC1, EXOC2, EXOC3L1, EXOC3L4, EXOC6B,
EXOSC3, EXOSC4, EXOSC5, EXOSC6, EXOSC9, EXT1, EXTL2, EXTL3, EYA3, EYS, EZH1, F10, F12, F13B, F2, F3, F5, F7, FA2H, FAAH, FAAH2, FAAP100, FABP1, FADS1, FADS2,
FAF1, FAF2, FAH, FAHD1, FAM107B, FAM117B, FAM120B, FAM131A, FAM133B, FAM135B, FAM13A, FAM13B, FAM151B, FAM162A, FAM168A, FAM171A2, FAM174C, FAM177A1, FAM185A, FAM186A, FAM187A, FAM193B, FAM20C, FAM217B, FAM220A,
FAM227A, FAM227B, FAM228B, FAM237A, FAM241B, FAM24B, FAM3B, FAM3C, FAM47E, FAM8A1, FAM91A1, FAN1, FANCA, FANCC, FANCD2, FANCL, FANCM, FARP2, FARSA, FAS, FASN, FASTK, FASTKD1, FASTKD4, FASTKD5,
FAT1, FAT3, FAU, FBLL1, FBN3, FBRS, FBXL12, FBXL14, FBXL17, FBXL18, FBXL2, FBXL20, FBXL4, FBXL5, FBXL8, FBXL9P, FBXO17, FBXO2, FBXO22, FBXO28, FBXO30, FBXO31, FBXO32, FBXO34, FBXO36,
FBXO38, FBXO4, FBXO42, FBXO44, FBXO45, FBXO46, FBXO48, FBXO6, FBXO9, FBXW2, FBXW4, FBXW7, FBXW9, FCF1, FCGRT, FCHO1, FCHSD1, FDFT1, FDPS, FDXACB1, FDXR, FEM1A, FEM1B, FER, FERMT1,
FERMT2, FERMT3, FEZF1, FGA, FGD4, FGD6, FGF17, FGF18, FGF20, FGFR2, FGFR4, FGFRL1, FGL1, FHAD1, FHL3, FILIP1L, FIRRM, FIS1, FKBP10, FKBP15, FKBP1A, FKBP3, FKBP7, FKBPL, FKSG59,
FLAD1, FLNA, FLOT1, FLRT3, FLT3LG, FLVCR2, FLYWCH1, FMC1, FMNL3, FMO2, FMR1, FN1, FNDC3A, FNDC3B, FNIP2, FNTA, FOCAD, FOS, FOSL2, FOXA2, FOXA3, FOXJ3, FOXK2, FOXM1, FOXN2,
FOXN3, FOXO4, FOXP1, FOXP4, FOXQ1, FRA10AC1, FRAT1, FRG1, FRK, FRMD3, FRMD4B, FRS2, FRS3, FRY, FSD1, FSIP2, FST, FTCD, FTL, FTO, FTSJ3, FUS, FUT5, FUT6, FXN,
FYN, FZD4, FZD5, FZR1, G2E3, G6PC1, G6PC3, G6PD, GAB2, GABARAP, GABRE, GADD45A, GADD45B, GADD45GIP1, GAK, GAL3ST1, GALK1, GALK2, GALM, GALNS, GALNT11, GALNT12, GALNT4, GALNT7, GALT,
GAN, GANAB, GANC, GAPDH, GAPVD1, GARS1, GAS2, GAS2L3, GAS7, GATA6, GATAD1, GATAD2A, GATAD2B, GATB, GATC, GBA1, GCA, GCC1, GCFC2, GCHFR, GCLC, GCNT2, GCNT3, GDAP1, GDF15,
GDF5, GDF9, GDI2, GEMIN4, GEMIN5, GEMIN7, GET1, GET3, GET4, GFI1, GFM1, GFM2, GFOD2, GFPT1, GGA1, GGA3, GGACT, GGH, GGPS1, GGT1, GGT7, GHDC, GHITM, GHR, GIN1,
GINS1, GINS3, GINS4, GIPC1, GIPC2, GIT1, GJB1, GLB1L, GLDC, GLE1, GLG1, GLIPR1L1, GLIS2, GLOD4, GLOD5, GLRA1, GLRA2, GLRX, GLRX3, GLRX5, GLS2, GLT8D2, GLTPD2, GLUD1, GLUL,
GLYATL1, GLYCTK, GLYR1, GMCL1, GMEB2, GMFB, GMPS, GNA12, GNAI2, GNAL, GNAS, GNB1, GNB1L, GNB4, GNB5, GNE, GNG4, GNG5, GNG7, GNL2, GNL3, GNPDA2, GNS, GOLGA4, GOLGA6A,
GOLGA7, GOLGA7B, GOLGA8A, GOLGA8B, GOLPH3L, GON4L, GORAB, GORASP1, GOSR1, GOT1, GOT2, GP2, GPAA1, GPALPP1, GPANK1, GPATCH3, GPATCH4, GPBP1L1, GPCPD1, GPD1, GPER1, GPHRA, GPKOW, GPLD1, GPN2,
GPN3, GPR108, GPR146, GPR156, GPR158, GPR160, GPR162, GPR19, GPR37L1, GPR39, GPR6, GPRC5B, GPRC5C, GPS1, GPS2, GPT2, GPX1, GPX2, GPX3, GPX4, GRAMD1A, GRAMD2B, GREB1, GREB1L, GRIA2,
GRIK4, GRIPAP1, GRK2, GRK4, GRK6, GRM1, GRM2, GRM8, GRN, GRPEL2, GRPR, GRSF1, GSAP, GSDMD, GSE1, GSKIP, GSN, GSPT1, GSR, GSTA4, GSTCD, GSTK1, GSTO1, GSX1, GTF2A1,
GTF2B, GTF2E2, GTF2F1, GTF2F2, GTF2H2C, GTF2H3, GTF2H4, GTF3A, GTF3C1, GTF3C3, GTF3C5, GTPBP2, GTPBP4, GTPBP8, GUCD1, GUCY1A2, GUCY2C, GUF1, GUSB, GVQW3, GXYLT1, GYS1, GZF1, H1-0, H1-10,
H1-4, H2AC11, H2AC14, H2AC20, H2AC6, H2AC7, H2AX, H2BC14, H2BC15, H2BC17, H2BC21, H2BC4, H3-3A, H3C1, H4C1, H6PD, HAAO, HADHA, HADHB, HAGH, HAL, HAPLN1, HAPSTR1, HARS1, HARS2,
HAT1, HAUS3, HAUS4, HAUS5, HAUS6, HAUS8, HAVCR1, HAVCR2, HAX1, HBEGF, HBP1, HBS1L, HCFC2, HCN1, HCN3, HDAC2, HDAC4, HDAC5, HDDC3, HDGF, HDGFL2, HDLBP, HEATR1, HEBP2, HECTD1,
HEG1, HELB, HELQ, HELZ, HEMK1, HEMK2, HERC3, HERC4, HERC5, HERPUD1, HERPUD2, HES1, HEXB, HEXD, HEXIM1, HEXIM2, HGD, HGFAC, HGH1, HGS, HHATL, HHEX, HIBCH, HID1, HIF1A,
HIF1AN, HIGD1A, HIKESHI, HINT1, HINT2, HINT3, HIP1, HIPK3, HIRA, HIVEP2, HJV, HK2, HLA-DMA, HLTF, HM13, HMBOX1, HMCN1, HMG20B, HMGA1, HMGB1, HMGB2, HMGN3, HMGXB3, HMOX2, HNF1A,
HNF4A, HNMT, HNRNPA1, HNRNPA2B1, HNRNPAB, HNRNPDL, HNRNPF, HNRNPH1, HNRNPH3, HNRNPK, HNRNPL, HNRNPLL, HNRNPU, HOATZ, HOMEZ, HOOK2, HOOK3, HOXA13, HOXA4, HOXA5, HOXB5, HP, HPCAL1, HPD, HPN,
HPR, HPX, HRCT1, HRG, HRH3, HROB, HS1BP3, HS3ST2, HS3ST3B1, HSBP1, HSD17B11, HSD17B12, HSD17B14, HSD17B2, HSD17B6, HSD17B7, HSD17B8, HSD3B7, HSDL2, HSF2BP, HSF4, HSP90AA1, HSP90AB1, HSPA1A, HSPA1B,
HSPA1L, HSPA2, HSPA5, HSPA6, HSPA8, HSPB1, HSPB7, HSPBP1, HTD2, HTR1A, HTR5A, HTRA2, HTT, HUS1, HYAL2, HYAL4, HYCC2, HYOU1, IARS1, ICAM1, ICAM5, ICE2, ID1, ID2, ID3,
IDH1, IDH2, IDH3A, IDH3B, IER2, IER3, IER5, IER5L, IFI35, IFIH1, IFIT3, IFITM2, IFRD2, IFT122, IFT20, IFT22, IFT38, IFT46, IFT54, IFT56, IFT74, IFT80, IFT81, IFTAP, IGF1R,
IGF2, IGF2BP3, IGFBP3, IGFL4, IGHMBP2, IGKV6D-41, IGLV1-36, IGLV1-51, IGLV6-57, IGSF10, IGSF23, IGSF9, IKBKG, IKZF3, IKZF5, IL13RA1, IL16, IL17RB, IL18R1, IL1R1, IL23A, IL34, IL4I1, IL5, IL6,
IL6R, ILF3, ILK, IMMP2L, IMP3, IMPA2, IMPDH2, INAVA, INCENP, ING1, ING2, ING4, ING5, INHBE, INO80B, INO80B-WBP1, INO80C, INPP5D, INPP5F, INSIG2, INSR, INTS1, INTS10, INTS12, INTS14,
INTS15, INTS2, INTS5, INTS6, INTS7, INTS9, INVS, IP6K2, IPO11, IPO13, IPO4, IPO7, IPO8, IPPK, IQCE, IQCK, IQGAP1, IQGAP2, IQSEC1, IRAK4, IREB2, IRF1, IRF2, IRF2BP1, IRF2BPL,
IRS1, IRX5, ISCA2, ISCU, ISG15, ISG20L2, ISLR2, ISM2, IST1, ISY1, ITCH, ITFG1, ITGA1, ITGA3, ITGA5, ITGA6, ITGA8, ITGA9, ITGAL, ITGB2, ITGB4, ITGB5, ITGB8, ITIH1, ITIH5,
ITK, ITLN2, ITM2A, ITM2B, ITPR1, ITPR2, IVNS1ABP, IZUMO4, JADE1, JADE2, JAG1, JAGN1, JAML, JKAMP, JMJD1C, JMJD4, JMJD6, JPT1, JSRP1, JTB, JUNB, JUP, KANK1, KANK2, KANSL1,
KANSL2, KANSL3, KARS1, KAT5, KAT6A, KAT6B, KAT8, KATNA1, KATNB1, KAZALD1, KBTBD2, KBTBD4, KBTBD7, KBTBD8, KCNB1, KCNC1, KCNH6, KCNIP2, KCNIP3, KCNJ11, KCNK12, KCTD14, KCTD18, KCTD21, KCTD5,
KCTD6, KCTD7, KCTD9, KDELR2, KDM1A, KDM2A, KDM3A, KDM3B, KDM4B, KDM4D, KDM5A, KDM5B, KDM5C, KDM6A, KDSR, KEAP1, KHDC4, KHK, KHNYN, KHSRP, KIAA0319, KIAA0319L, KIAA0513, KIAA1143, KIAA1217,
KIAA1958, KICS2, KIDINS220, KIF12, KIF13A, KIF13B, KIF15, KIF16B, KIF18B, KIF1B, KIF20A, KIF22, KIF27, KIF2A, KIF2C, KIF3B, KIF5B, KIF6, KIFC1, KIFC2, KIFC3, KLB, KLC2, KLF10, KLF11,
KLF6, KLHDC10, KLHDC2, KLHDC4, KLHDC7A, KLHDC8B, KLHL12, KLHL2, KLHL20, KLHL21, KLHL22, KLHL23, KLHL25, KLHL28, KLHL5, KLKB1, KLLN, KMO, KMT2A, KMT2C, KMT2D, KMT5A, KNL1, KNOP1, KNSTRN,
KPNA3, KPNA4, KPNA6, KPTN, KRABD3, KRAS, KRI1, KRIT1, KRR1, KRT18, KRT7, KRT8, KRTAP3-1, KRTAP5-9, KRTCAP2, KRTDAP, KSR1, L3HYPDH, L3MBTL1, LACC1, LACTB2, LACTBL1, LAMB2, LAMP1, LAMP2,
LAMP3, LAMTOR1, LAMTOR3, LAMTOR5, LAPTM4A, LARGE1, LARP1, LARP4, LARS1, LARS2, LAS1L, LASP1, LATS1, LATS2, LBR, LCAT, LCK, LCMT1, LCMT2, LCN8, LDB1, LDHA, LDLR, LDLRAD4, LEAP2,
LEMD2, LEMD3, LEO1, LEPROTL1, LETM1, LGALS8, LGR4, LGR5, LHFPL4, LHFPL5, LHX3, LIAS, LIG3, LIG4, LIMA1, LIMK2, LIMS1, LIN28B, LIN54, LIN7A, LIN7B, LIPT1, LITAFD, LIX1, LLGL2,
LMAN2, LMBR1, LMBRD2, LMCD1, LMF2, LMNA, LMNTD2, LMO1, LMO7, LMTK2, LNPEP, LNX2, LOC102724560, LONP1, LONP2, LONRF1, LOX, LOXHD1, LPAR6, LPCAT3, LPGAT1, LPIN2, LPIN3, LPXN, LRAT,
LRIF1, LRMDA, LRP1, LRP10, LRP12, LRP3, LRP4, LRP6, LRR1, LRRC1, LRRC23, LRRC27, LRRC28, LRRC37A3, LRRC40, LRRC46, LRRC47, LRRC59, LRRC71, LRRC75B, LRRC9, LRRFIP2, LRSAM1, LRTOMT, LSAMP,
LSG1, LSM10, LSM11, LSM12, LSM14B, LSM4, LSM5, LSM7, LSR, LTA4H, LTAP1, LTB4R2, LTBP1, LTBP3, LTBP4, LTBR, LTO1, LUC7L, LUC7L2, LUC7L3, LURAP1L, LY6G5C, LYAR, LYPLA1, LYPLA2,
LYRM1, LYRM7, LYRM9, LYSMD1, LYSMD4, LYZ, LZIC, LZTR1, LZTS3, MAB21L3, MACF1, MAD1L1, MAD2L1BP, MAD2L2, MAF, MAFA, MAFF, MAFG, MAFK, MAG, MAGI1, MAGOH, MAGOHB, MALSU1, MALT1,
MAMDC2, MAML1, MAML2, MAML3, MAN1A1, MAN2A1, MAN2B2, MAN2C1, MANBAL, MANSC1, MAP1LC3B, MAP1S, MAP2, MAP2K1, MAP2K2, MAP2K3, MAP2K5, MAP2K7, MAP3K11, MAP3K13, MAP3K14, MAP3K2, MAP3K3, MAP3K7, MAP3K8,
MAP3K9, MAP4K3, MAPDA, MAPK11, MAPK12, MAPK14, MAPK1IP1L, MAPK6, MAPK8, MAPK8IP1, MAPK8IP2, MAPK8IP3, MAPKAP1, MAPKAPK5, MAPKBP1, MAPRE2, MARCHF2, MARCHF3, MARCHF4, MARCHF6, MARCHF7, MARCHF8, MARK2, MARK4, MARS1,
MARS2, MASP1, MASP2, MAST3, MASTL, MAT1A, MAT2B, MATCAP2, MATK, MATR3, MAX, MAZ, MB, MBD1, MBD4, MBD6, MBL2, MBNL1, MBNL3, MBTD1, MBTPS1, MBTPS2, MC3R, MC5R, MCAT,
MCC, MCCC1, MCEE, MCF2L, MCM10, MCM3AP, MCM4, MCM7, MCM8, MCOLN1, MCRIP1, MCTP1, MCTS1, MCU, MDC1, MDH1, MDM4, MDN1, MDP1, MEAF6, MEAK7, MED1, MED12L, MED15, MED22,
MED23, MED24, MED26, MED29, MED4, MED7, MEF2A, MEF2C, MEF2D, MEGF11, MEGF8, MEIOB, MEIS1, MEIS2, MELTF, MEMO1, MEP1A, MEPCE, MERTK, MESD, MEST, MET, METAP1D, METAP2, METRNL,
METTL1, METTL14, METTL15, METTL16, METTL18, METTL21A, METTL23, METTL25, METTL25B, METTL27, METTL2A, METTL2B, METTL3, METTL4, METTL9, MEX3C, MFAP1, MFAP3L, MFF, MFN1, MFNG, MFSD11, MFSD8, MGA, MGAT1,
MGAT2, MGAT5, MGAT5B, MGME1, MGRN1, MGST1, MGST2, MGST3, MIA2, MIA3, MICB, MICU1, MIDEAS, MIEF2, MIEN1, MIGA1, MIGA2, MINDY1, MINDY2, MINK1, MIS12, MIS18A, MIS18BP1, MISFA, MISO1,
MITD1, MIX23, MIXL1, MKKS, MKNK1, MKNK2, MKRN1, MKRN2, MKS1, MLEC, MLF2, MLH1, MLH3, MLLT1, MLST8, MLXIPL, MMACHC, MMD, MMP11, MMP15, MMS22L, MMUT, MNAT1, MND1, MNS1,
MNT, MOB1A, MOB3A, MOB4, MOCS1, MOGS, MOK, MORC2, MORC4, MORF4L2, MORN1, MOV10L1, MPC1, MPC2, MPDU1, MPDZ, MPHOSPH10, MPHOSPH6, MPHOSPH9, MPIG6B, MPLKIP, MPP1, MPP2, MPPE1, MPST,
MRAS, MRC2, MREG, MRFAP1, MRM3, MRO, MRPL1, MRPL10, MRPL11, MRPL12, MRPL14, MRPL15, MRPL16, MRPL18, MRPL19, MRPL20, MRPL21, MRPL22, MRPL24, MRPL27, MRPL28, MRPL3, MRPL30, MRPL32, MRPL33,
MRPL36, MRPL38, MRPL39, MRPL40, MRPL41, MRPL44, MRPL45, MRPL46, MRPL49, MRPL51, MRPL52, MRPL55, MRPL57, MRPL9, MRPS10, MRPS12, MRPS15, MRPS16, MRPS17, MRPS18B, MRPS18C, MRPS2, MRPS21, MRPS22, MRPS23,
MRPS25, MRPS28, MRPS31, MRPS34, MRPS5, MRRF, MRTFA, MSH5, MSI2, MSL2, MSRB1, MSRB2, MST1, MSTO1, MSX1, MT2A, MTA1, MTARC2, MTCL2, MTDH, MTERF1, MTERF3, MTERF4, MTF2, MTFMT,
MTFP1, MTFR1, MTG1, MTG2, MTHFD1, MTHFD1L, MTHFD2, MTHFS, MTIF2, MTM1, MTMR10, MTMR11, MTMR4, MTMR9, MTNAP1, MTO1, MTOR, MTRES1, MTRF1, MTRF1L, MTRFR, MTSS2, MTTP, MTUS1, MTX3,
MUC13, MUC6, MUCL1, MUL1, MUTYH, MVB12A, MVB12B, MVD, MVK, MXD3, MXI1, MXRA7, MYADM, MYBL2, MYCBP, MYCBP2, MYCBPAP, MYDGF, MYG1, MYH10, MYL6, MYLIP, MYNN, MYO15A, MYO15B,
MYO18A, MYO19, MYO1B, MYO1C, MYO1E, MYO9B, MYOF, MYOM3, MYRFL, MZT1, MZT2B, N4BP1, N4BP2, N4BP2L2, NAA20, NAA25, NAA35, NAA38, NAA40, NAALADL2, NABP1, NABP2, NADK2, NAE1, NAF1,
NAGA, NAGLU, NAGPA, NANOGP8, NANOS1, NANP, NANS, NAP1L1, NAPEPLD, NAPG, NAT1, NAT10, NAT14, NAT8, NAT9, NATD1, NBAS, NBEAL1, NBPF11, NCAPD2, NCAPG, NCAPH, NCAPH2, NCBP3, NCDN
